Organism: Caenorhabditis elegans
Source: WormEnrichr library Coexpression Predicted GO Biological Process 2018
Set type: genes predicted for the term from their co-expression with genes already linked to it

Genes (200):
aat-5, abt-2, abts-3, ace-2, acr-19, acy-1, acy-2, aex-3, amt-3, avr-14, avr-15, B0198.3, bug-1, cab-1, cal-4, camt-1, ccb-1, cccp-1, cdk-14, cdka-1, ceh-14, ceh-18, ceh-24, cfi-1, cha-1,
che-12, cho-1, ckk-1, ckr-2, clip-1, cmk-1, cpna-4, cpna-5, cwp-5, daf-37, daf-5, dgk-1, dkf-2, dlk-1, dop-1, dop-2, dop-3, dop-5, dop-6, dyc-1, dyn-1, eat-4, egl-10, egl-19, egl-2,
egl-21, egl-3, egl-8, exc-7, F10E7.9, F21D12.3, F54C9.7, feh-1, flp-1, flp-18, frm-3, gap-1, gar-1, gar-2, gar-3, gbb-1, gbb-2, gcy-15, gcy-28, glc-3, glr-3, glr-5, gnrr-4, gpa-3, gpa-7,
gpcp-1, grk-2, hda-4, hif-1, hlh-30, ida-1, ist-1, jnk-1, jph-1, K09E9.4, kcc-2, kcnl-2, kin-1, kin-2, kin-29, klu-1, klu-2, lad-2, lgc-39, lgc-41, lgc-46, lgc-50, lgc-56, lgc-58, lin-14,
lin-2, lin-59, lron-14, M03C11.1, madd-4, marc-5, mca-3, mec-1, mec-18, mec-4, mef-2, mgl-2, mgl-3, mrp-1, nca-2, ncx-4, nep-2, nhr-6, nlg-1, nlp-14, npr-16, npr-3, odr-3, olrn-1, pde-1,
pde-3, pde-4, pde-6, pdfr-1, pkc-1, plc-1, ptl-1, ptp-3, qui-1, rab-3, rbf-1, rga-6, rig-6, rimb-1, rpm-1, sad-1, saeg-1, sbt-1, scd-2, sem-4, slo-1, slo-2, sma-9, snt-1, snt-3,
snt-4, sol-1, sta-1, sulp-1, syd-1, syg-1, tag-180, tank-1, tax-6, tbc-16, tbc-8, tmc-1, tom-1, tpa-1, trk-1, trp-1, trp-2, twk-17, twk-39, twk-7, tyra-3, ubc-17, ubc-21, unc-10, unc-103,
unc-104, unc-13, unc-14, unc-16, unc-17, unc-18, unc-2, unc-25, unc-31, unc-36, unc-41, unc-43, unc-49, unc-53, unc-58, unc-64, unc-68, unc-7, unc-73, unc-77, unc-79, unc-80, unc-82, unc-9, zfh-2

Set: calcium ion transport (GO:0006816)
